Organism: Mus musculus
Source: miEAA, GO Annotations indirect mature

microRNAs (19):
mmu-miR-129-5p mmu-miR-15a-5p mmu-miR-15b-5p mmu-miR-16-5p mmu-miR-17-5p mmu-miR-181a-5p mmu-miR-182-5p mmu-miR-1907 mmu-miR-195a-5p mmu-miR-24-3p mmu-miR-26a-5p mmu-miR-29a-3p mmu-miR-29b-3p mmu-miR-29c-3p mmu-miR-31-5p mmu-miR-322-5p mmu-miR-497a-5p mmu-miR-9-5p mmu-miR-96-5p

microRNA set: secretory vesicle (GO:0099503)
